# citrate synthase activity

Organism: Sus scrofa
Source: Gene Ontology annotations
Aspect: molecular function
Evidence codes: EXP inferred from experiment; IBA biological aspect of ancestor; IDA direct assay; IEA electronic annotation; ISS sequence or structural similarity

Catalysis of the reaction: acetyl-CoA + H2O + oxaloacetate = citrate + CoA.

Genes annotated directly (1):
- CS (citrate synthase): enables, IDA PMID:10543959; EXP PMID:1702991; IEA; ISS; 1 more

Identifier: GO:0036440
Synonyms: citrate (Re)-synthase activity; citrate (Si)-synthase activity
Parent terms: is a acyltransferase activity, acyl groups converted into alkyl on transfer
